# response to antibiotic

Organism: Dictyostelium discoideum
Source: Gene Ontology annotations
Aspect: biological process
Evidence codes: IEA electronic annotation

Any process that results in a change in state or activity of a cell or an organism (in terms of movement, secretion, enzyme production, gene expression, etc.) as a result of an antibiotic stimulus. An antibiotic is a chemical substance produced by a microorganism which has the capacity to inhibit the growth of or to kill other microorganisms.

Genes annotated directly (1):
- DDB_G0267848 (beta-lactamase-type transpeptidase fold containing protein): involved in, IEA

Identifier: GO:0046677
Parent terms: is a response to chemical
